# proprioception

Organism: Homo sapiens
Source: Gene Ontology annotations
Aspect: biological process
Evidence codes: IEA electronic annotation; ISS sequence or structural similarity

The series of events by which an organism senses the position, location, orientation, and movement of the body and its parts. Proprioception is mediated by proprioceptors, sensory nerve terminals found in muscles, tendons, and joint capsules, which give information concerning movements and position of the body. The receptors in the labyrinth are sometimes also considered proprioceptors.

Genes annotated directly (1):
- TMEM150C (transmembrane protein 150C): involved in, ISS; IEA

Identifier: GO:0019230
Parent terms: is a sensory perception; part of neuromuscular process controlling posture
